GATA2-19941826-K562-human
Homo sapiens, Harmonizome dataset ChEA Transcription Factor Binding Site Profiles

Study: PMID:19941826
Set type: transcription factor binding site profile
Association: gene-transcription factor binding site profile associations from low-throughput or high-throughput transcription factor functional studies
Measurement: association by data aggregation

Genes (1930):
SMURF1 TNIP1 TAF1 GPR137 ZSCAN31 PRR5 TSN TYW1B GABRG3 PSMD3 WDR88 ZNF692 BNIP5 RHEX SMIM19 AMN1 WDR74 UCHL5 IL10 MAP3K2 MPHOSPH9 ANTKMT FAM20B CEBPB GNPAT
IVNS1ABP SMYD3 ZNF252P R3HDM4 EXOC6B ADD2 ZNF823 BEST3 YWHAH INF2 HLX AMOTL1 TNRC18 RCL1 NSMCE2 PLIN5 SEC23IP POU3F1 OBSCN NEK8 IPO5 ARL15 HDHD3 ANO10 TBX19
ITGA2B CSF2 DCTN6 GATA6 NUAK1 EFNA3 AGER CXXC5 TESC PIK3R1 SOX5 ATP6V1F IER5 ARAP3 FAM187B ELOVL5 GSDMC AVPR2 FLVCR1 TYW2 POLL AGAP3 SDR9C7 HCG9 TSPAN33
ZSCAN32 NFIA BBOX1 FHL3 LIMD2 GOLGA4 ITGA8 OR10V1 GC TENM4 KCNQ1DN PPOX LGALS7 RETREG3 MTHFR KIF26A MFSD12 CIBAR2 MNDA HNRNPL ACSL6 WDR20 FGF5 COPS5 ZBED5
PIP4K2A SESN2 LY86 CLIC4 RERE MFSD1 NTF3 NBEAL2 TSPAN7 SLC12A7 ATG9B CDHR3 UNC5CL EED PTDSS2 CFAP263 RELN IL18R1 SULT2A1 SEC14L1 UTRN MTMR12 TAOK3 MTHFD1L TXNDC2
SKIL ACVR1B COX4I2 NCOA4 SLC39A8 SLC4A1 LTV1 ACTBL2 HMGXB4 ZFP36L1 RIMS3 SLC5A3 CCL26 TIMM10 SLC9A2 DOK5 ZXDC SAXO6 TRIM63 HPSE2 PPIC EGFL8 ITPRIP UBASH3A GOLT1A
PP2D1 CLN8 SLC25A4 LIMS1 OAZ2 NME7 PCDH8 QPCT MAN2B1 ZNF23 CDRT4 SCAF11 CA1 PDE4DIP OXTR LMX1B ORAI3 CMBL NCKAP1 LGR5 KYAT1 ZNF354B CTTN MAT1A IPO8
FAM76B CHSY1 NUP210L ZNF79 YPEL2 SLC6A19 CLUL1 FGD2 IQGAP2 MAP3K14 CPOX RHOBTB3 VAMP4 SDE2 MAPKAPK2 CCRL2 SLC39A10 PPP1R14D SLC35F3 BCDIN3D HNRNPF PTPN14 S100A11 ROR2 LMO2
RASGRP1 MOCS1 THUMPD1 CRB2 STK31 AQP10 CBX3 CCT6B SERP2 TMEM120A HSP90AB2P MEX3B RASSF10 CMTR1 ENOX2 ADD1 SDC3 YPEL4 APBA2 RUNX1 DHRS3 ZNF347 PCIF1 C1orf116 LONRF2
FUT2 IL20 MESD CREB3L2 STMN1 AFF1 PPFIA4 PSPH GPI CITED4 MYO18A ADAMTS14 RAPGEF2 CELF3 OR6B1 CSF3 NHSL3 IFT122 MLLT1 C10orf55 CSPG4 CTTNBP2 RSAD2 CNOT4 ACE2
TMEM161A HAPLN2 MYD88 NYAP1 SREBF2 PTTG3P TRPC4 GALM CMKLR1 MMP2 FABP6 SLC22A4 KSR1 KDM7A GPX7 CTPS1 CNOT10 FBN1 DHH DHCR24 DPF3 CERS2 TFAP2B TNRC6B RNF10
MACC1 CPQ CUX1 CEPT1 MIDEAS DLG5 PIM1 GPRIN1 PIGM ACTB RBM27 CDC42SE2 GRAP2 LZTFL1 SAGE1 RAB20 CFAP251 TPD52L1 ACTN4 CD82 MAP3K5 CDC42BPA TNFAIP8 ALAS2 COL18A1
BZW2 CFAP418 CCDC125 ADIG FOXK2 ZNF622 HIVEP1 ZNF354A ZBTB38 STAM NFATC2 SAMSN1 TMEM174 WIPF3 MRPL35 AMFR ERMN FUT8 SYNPO ZNF273 TBL1XR1 GRIP1 CD34 MFN1 BBS12
CYP11A1 C2CD4A FAM184A H2BC8 SIRAL2 NRCAM DOCK2 NPHP4 AKR1E2 RAD51AP2 TMEM87B MMD OAZ3 MOCOS TBC1D2 SLC43A3 FMO9P REXO1 MAFK PPARGC1B HLA-E ATP2B4 SLC3A2 PLEKHM3 PINX1
DYNC2LI1 ABCA9 LSM11 KIF2A KIAA2013 EDEM1 SLC29A1 ARL8B ATG4D RHOG TMC5 EEF1A1 SATB2 CLDN4 SLC18B1 MID1 TMEM255A HTRA2 GRIN3A NFAM1 NFYB TMEM14B ERI3 PTPN7 PKM
SP5 OR13A1 CACNA1I ELF3 ACYP2 KRCC1 PSAP IYD DYDC2 HEMGN MAPRE3 OR2V2 TNFSF10 RHBDD1 KNCN ZDHHC7 CD14 ADCY7 ST6GAL1 SPECC1 SMAP2 ASPRV1 LHX2 EN1 ACVRL1
MPPE1 GRK6 TEC MAP1B SYDE2 GPAT3 GALNT6 ZNF133 EXOSC9 CHRNA9 EFHD2 KRT19 XPR1 SLCO2B1 ARV1 LRRC7 KLF1 DYRK1A EEA1 FBL BNIP3L DIPK1A RMND5B EBP MAN2A2
TNFAIP3 LIMD1 KLHL18 PPP2R5A HHEX EFCAB14 MCC SMCO1 ANKRD46 AXIN1 SERPINH1 CREM ASB3 MEF2D SDC4 CDC5L PCED1B TLE3 KIF19 TMEM63B SIGLEC12 CYP3A43 HDDC2 CALM2 GOLIM4
RCSD1 SPMIP2 AHI1 PIKFYVE GPX1 SPTB SH2B3 HS3ST4 ASB1 SLC44A2 LYN RBM19 TRPS1 RAD51B VPS53 CHCHD2 APC PDP2 SNAI3 BRD3 SLC38A8 H4C8 ATP7B MRTFA CHST11
KIAA1614 MFAP3L CDH4 SPI1 SDK2 SCML4 HEPHL1 TMEM131L USP6NL RNF139 EPM2AIP1 H4C3 ATOSB UBE2V1 CDH1 ZNF445 ASTN2 H4C5 SOX7 TBC1D24 COPZ1 UROS HMG20B CPEB4 ATP6V0A2
LRGUK DDR1 MBOAT1 ZCCHC7 USP54 NRF1 TMEM9 ABTB2 IQSEC1 CRYBG1 ORAI2 SNX27 RAC2 ADAM19 EPHB4 PRXL2B CYP3A5 SLC37A1 CAB39 USP9X ABCA6 ZC3HAV1 BCOR ARRDC2 CLDN3
KIAA0319L RNF182 SECTM1 STON2 RAB33B KLC2 CFLAR MID1IP1 ST8SIA6 FSD2 RYR1 VAPB MBIP PLS1 SRSF4 DDC HS3ST3A1 SHLD1 AQP1 ZNF609 ZNF398 SMIM12 DUSP10 PI16 TOMM20
MGC20647 ANKRD27 IKZF1 ZNF488 RRP15 DCAF6 CBS MYNN S1PR1 AGAP1 STK11 LSMEM1 TM6SF1 ZNF709 OSBPL5 ARID1A COL23A1 FADS2 NOL4L HLF DNAAF10 CEACAM18 RHOH LOC729603 PSMC4
NFE2 LEF1 FAM171A1 LIPC PPARD PNPLA8 HDC JADE1 SACK1A DUS3L RAB4A YWHAZ CEBPE SLC25A37 TUSC3 DNAJB6 SETMAR TF SMAD6 TSHZ2 IL18RAP DSC3 DRAXIN SMAD3 GALNT2
IL36B BLOC1S4 SFRP5 ACAD10 INO80C NUDT4 CTBP2 SH3BGRL2 SNX22 HEPH FIGNL1 ERCC1 PAQR9 SPTA1 SELENOP KPNA6 MEIS1 CDIN1 H4C4 HSF5 C5orf15 SLC14A1 UBXN10 PTK2B RANBP3L
PTP4A2 CBFA2T3 CCR9 UCA1 HOXB2 UBE2Q2 TGM3 AP2A1 GNA12 CCND3 P2RY2 SIGLEC6 TES LOXL4 TGM2 SUV39H1 RPL6 TRAPPC9 ZDHHC14 MED13L EYA2 ENTPD4 ROPN1L ARK2N VPS37B
CPSF1 SYNRG IMPA2 GNA15 TBC1D14 KRT3 LYL1 PKDCC CCDC26 PRMT3 RIC3 ZBTB17 SPDEF SPATC1L COX7A2L STX1A IFNLR1 RXRA WEE1 THNSL2 SULT2B1 PALMD PPCDC CLASP1 THBS1
IGF2BP3 ITSN1 FAM178B CLDN14 IL12RB2 C8orf76 ABCC5 BMP2K TSPAN17 SLC26A5 ZBTB4 NLK MYH9 APTX NPPA BTG2 NAPEPLD TAL1 EMID1 LIMK2 GALNT5 MIF4GD CRTC1 ATP6V0E2 EEIG1
PTPRJ KRT2 EPHX2 ABHD2 ATP8A2 SCG3 C10orf90 ERICH6 PSMB7 GATA2 TOM1L1 DMXL2 TSPAN1 DHRS7B SHANK2 DNALI1 NFIB CACNA1A IL15RA TMEM135 PDXK EVI5 SORCS1 LRFN2 CP
SLIT3 TSPAN5 ZNF451 PHTF2 TRIM6-TRIM34 HTR4 URB2 CFB SLC40A1 L1CAM PRG2 GAS2L1 TFCP2L1 CPNE9 TTC39A STXBP6 CHST6 UROD CERKL LRRC4C MDM4 UTP3 EZH1 TIMCCP1 OSBPL9
DAPP1 GPR35 HDGF PRKAB1 AVEN RFX2 ZMYND8 TNFSF18 BIRC2 ENKUR SPINT2 DTL TBC1D5 AAK1 KMT5A WIPF1 TAL2 PCBD1 SLFN14 MYLIP MIER3 ATP1B3 POU2F1 HOXB1 HMGCR
SND1-IT1 MIMS2 C2CD2 TMC6 CDH22 ARHGAP12 POLD4 MGAT5 STIM2 UCP3 MAML2 AQP8 TSPAN13 TRAP1 CFAP161 HNMT INPP4A DEFB132 SPTBN1 PRPSAP1 CMAS ABCB10 GRIK1-AS2 UACA PLA2G6
CD2AP PRKAA1 TANK OTUD5 ACVR1 DCP1A PXDC1 KIF2C MORN3 TLN1 FEN1 RAB11FIP4 IDH2 MKRN1 ERC1 LINC02915 RTL3 GRAMD4 MICALL2 CLCNKB SPMIP8 MARK3 C10orf71 GABBR2 LOC441242
ABRAXAS1 CNOT7 ZNF182 OR51B4 TSPAN18 IGSF3 CCM2 GNS NME6 IRF2BP2 PLCG2 ADAT1 C6orf89 MROH8 THEMIS2 ZNF366 IFIT1B MSL3 UBE2E1 TBX18 LCA5 NOX3 IFNGR2 ST3GAL4 MIIP
KCND2 WSB1 PACSIN2 GJC2 PTPRF FICD CD59 AP2S1 MYEOV RBM18 SGK1 MIGA2 FURIN SERPINB6 SRP72 FBXO6 PDRG1 PYCR2 TRIB1 HSD17B12 TKFC HIP1 PPA1 EEIG2 METTL22
OSBPL6 COL1A1 MOSPD1 CXCL2 KIF3B ODF1 TMEM14C CLEC16A ZHX2 APIP SUPT4H1 GYPC FER1L6 PGAP3 HPS1 CPLX2 PRKCB CSF1 DAPK3 URI1 CREBBP SLC32A1 NIF3L1 CHST2 CD83
GAD2 FAM32A FBLN2 PKP1 ARHGAP6 ABCC4 SPMIP3 DYNC2I1 STXBP5 ZNF683 EDN1 GALNT10 ATF7IP2 PID1 KCNG3 CDK15 ZNF670 MAP3K4 PTCH1 MAN1C1 JUNB POC1B ASIC2 PALD1 UBN1
LPGAT1 ARHGAP28 LDB1 EHD1 AQP9 MAF KCNQ4 PLXNB3 RAP1GAP KCNH2 ZC3H18-DT BCAS1 TRIM56 SPINK4 OR52A1 ANK1 LUC7L2 REC114 ABCA7 BBC3 SAMD4A COX7C CIT PDZK1IP1 TMEM273
CHPT1 CNTNAP1 ALDH4A1 RBM45 ASIC3 NSD2 RAB33A STIM1 CTR9 TRAF4 FAM117A ZFPM2 ADRB2 HSPA13 TMEM217 PPP1R9B LRRN2 MYH10 DGAT1 SGMS1 ENDOD1 C3orf18 INPP5D CMIP TBL1X
NCOA7 MAGEA8 MYBL2 CTNNBL1 KMT2A SSH1 GADD45A DAGLB THRAP3 CDK5RAP1 YWHAQ TMEM259 KIAA0513 F8A3 RCAN1 GMPR KLF2 HMGCS1 ARFGEF1 ARL4D CYP26B1 KIF5A THEM4 TGM1 RBM38
EXPH5 ST7 COL9A1 EPAS1 SYNPO2L TRIM38 RGS9 MYO1C PARVB TSKU CCDC162P LGI2 ZNF787 CR1L SLC7A5 HINT1 ATP5IF1 MYB EPHA2 ARHGEF12 SSBP3 GTPBP4 SORBS1 HMX3 HOXC12
DHX35 ELMO1 KCNN4 PPP1R15A SLC9A8 F3 PDIK1L EPS15 CS BEND7 EFHC2 ATP11B MACF1 MYO1D DNAH9 H3-3B FCRL5 SLAMF6 BARHL2 ZFP36 ALDH7A1 PPP1R21 EDARADD JUN PABPC1
SPAG9 PHLDA1 EEF2K DAP RTN4 UBR5 ASIC1 FOXN3 CDK3 NXF3 PPP1CB STH GNL1 ADGRE5 ANGPT1 LOC100049716 ZNRF1 CIMIP4 TEAD1 COL4A5 STBD1 GPR42 RAB11FIP1 GALNT17 RFX1
NEK6 ZNF703 ZFP36L2 SH3BGRL3 GDF15 GP6 P4HA2 DNHD1 RUNX1T1 CCDC136 GATA1 ADAMTSL4 PARD3B NNMT MAPK13 NPPB DCHS2 FGF3 FNTB OSBPL3 ASCC2 NUDT5 MAGI1 BCL2L1 APOB
LINC00052 NDUFAF2 DPF1 CLXN USF1 MICAL2 GFI1B OXNAD1 ZMIZ1 SELPLG PCSK7 RBM15 PGLYRP4 PLPP7 CNTN5 PPP1R14C NOS3 MYO16 KLF3 UPP2 FOS FAHD1 CD180 RIOK1 ZNF184
ADNP CYRIB TMBIM1 DLC1 ELOVL1 MLXIPL SPN GOT2 WDR75 CASK STRN3 MAP2K3 SYNJ2 COL27A1 FBXW2 SLC13A3 PLXNA1 ICA1 PDCD6IP AGFG1 SCARB1 TBXAS1 PXN SSR3 IKBKE
OR8G2P CABCOCO1 STIMATE CALD1 DDX41 COL26A1 MYT1 TMCC1 SPIDR TARBP1 RHBDL2 ABCB11 UQCR10 TRIO UBAC1 PAF1 RILP DUSP6 LINGO1 SAMM50 UBR3 PRIMPOL MOB1B CD9 CNST
TANC1 TAC1 RAPGEF5 ZNF76 C12orf57 CYTL1 DGUOK NOX5 TADA3 RSPH9 MAT2A TBC1D22B TSLIG1 TNNI2 MED12 HK2 FIS1 ZMAT4 CSTPP1 UBE2H NPL CDCA4 STT3B CUBN METTL13
MN1 RABGAP1L BAHCC1 TUBA1C CHST12 PLLP OR9Q1 RNF187 DNAJB8 HOMEZ CLVS1 TTLL7 RTL8C TLCD4 RPL10A SPATA31H1 IFT70A CCT5 KDM8 DAB1 MFN2 HPCAL4 RNF220 C1D ANO1
SLC25A42 THADA LRRC8B MRGPRE EPB42 XTBD1 CFAP210 KIDINS220 ZNF521 DAPK1 ATM LHPP CORO1C APEX2 HECTD4 ASAH1 AMPD3 VPS13D RABEP2 ERRFI1 KMT5C TMEM106B ITLN2 CAV2 CLDN15
HBS1L LASP1 SNX11 IL33R KLF4 HLTF SUSD1 GALC MCM3 EHF MRPL27 GRK7 TAFA2 CAVIN2 CHPF2 CHD1 UBALD2 ITSN2 CAMKMT SAMD9 EPB41L1 ADIPOR1 AHDC1 ZNF77 FN1
CPED1 FGD6 CSPP1 TMEM107 SLC30A6 SCMH1 HK1 CLCN3 JUP RHAG AKAP4 FLT1 ELP6 ALDH1A1 NIPSNAP1 KLHDC7A DRC7 PITX1 IL18BP SLC45A1 PRAG1 KRT8 TRPA1 ASAH2 C5AR2
TEX2 RORA NFATC1 FOXO3 SORD FZR1 FYN FPR3 RAB3IL1 REM2 QTMAN PFKFB4 GFI1 MORC3 PRDM8 RINL LYZL2 MSS51 LINC02912 PCMT1 SPATA16 B3GNT8 KIF14 FBXL13 PNMT
SLC25A51 CCDC32 OXA1L OPN1LW ITPR1 INHA ZNF669 SPATA9 ZNF474 KEL NQO2 RFK KLF6 GNB1 MITF BHLHE40 ACOT7 CYB561 TMEM120B MEF2C CIBAR1 VIPR2 AGPAT4 PTMS EPN1
LAT DMBX1 ADGRV1 PLEKHG6 NOSTRIN ADAMTS3 CALML3 PITPNC1 LRP2 GP9 GDPD5 MAP3K8 YIF1B CA8 DSN1 TNFRSF1A ERMAP TRPC3 PRKCQ MXI1 IER2 ZNF148 NR2F2 PSEN2 ZNF546
DMTN SP3 DEGS1 LBR IL6 CEP350 GLP1R E2F2 VAV2 TRAK2 LEPR NABP1 KCNK1 MRPL32 ATP6V0E1 COL25A1 RFT1 E2F3 TXNDC5 B3GNT2 TUBB6 CYLD NAV2 ERGIC1 HMGN2
IER3 NPRL3 DNAJC6 TET3 CASS4 RNASET2 FTH1 CD52 ZBTB16 TPPP CCSER2 GSE1 CCL25 EHBP1L1 RHOBTB1 FKBP8 ZFAT LAMB1 NFIC MTMR2 DENND4A H1-0 IL1R1 TMEM219 PDZD8
CRIP1 EPB41 DCLRE1B NEK7 FZD1 SLC50A1 PEG10 SH2D4B UCK2 ACHE SCAMP1 RPS9 RYBP TENM1 CMTM3 TJP2 RASGEF1B PCK1 BST2 SPATA46 MAP1LC3B2 MARK4 FARS2 CDC42EP4 GADD45G
FLNC DNAI2 RAB21 STRIP2 ARL6IP1 CRISP3 SKA1 TNFRSF1B CAPN2 WBP1L TFR2 AIMP2 BCAR3 BPGM ST3GAL1 BPESC1 FSCN1 RNF130 DOCK9 TMOD1 JCAD NT5DC4 ETV3 ACAT1 PIGC
ADGRF3 FBXL17 NUDT3 PLCB4 ICAM5 SKAP1 RNF170 COMMD7 HMBS OLFM2 DHX9 METTL27 RAB42 ZNF518B SLC22A13 ARL5A SMARCA5 LRRC10 PTAFR TAS2R41 DHRS13 CACNA2D4 PDE8A CTSB MAN2A1
POLR3B ATP5MG C1GALT1 TMEM248 PLEKHA7 RGS18 FADS3 IBA57 PIGV LRP6 SSH2 FAM181B SLC7A11 TSPAN8 ASIC4 CCL28 OPA1 DNAJC9 OR51T1 SLC45A3 TLE6 DDX23 SPTAN1 IGSF10 EI24
CEP250 PGBD2 AGO2 TRIM67 CRYM CDCP1 TIMP3 LINC03040 CLDN23 KDM4C CCDC12 BICD1 SFMBT2 ALX4 SLC6A9 ELL2 SOX21 ALKBH7 AHNAK LAPTM5 CCNQP1 NIPAL2 KU-MEL-3 C14orf93 FAXDC2
LINC00334 SCD CCDC91 TGFB2 CEACAM16 ZNF792 CPNE2 TNIK LARP1 ADCK1 ADGRA2 MYG1 DDIT4 ABHD5 BMS1 KRT10 TUT1 HJV DOCK8 PTPRH HMBOX1 HPD RNF213 KDM4B TCP10L
IL4 FUBP3 CNNM2 GZMM UIMC1 LRRC2 FHL2 GPN2 ZNF684 TENT5C ATF6 C3orf62 PPIF CD8A LHFPL2 TMEM94 TIAM2 POLR3E ATP1A1 MTRR PDK1 GALNT12 ENG VRK1 PCGF1
TGFBR1 COXFA4 CAPZA2 PTPRC YJU2 TDH ELOVL6 LYZL4 TMEM14EP KLF9 BSDC1 ALAS1 RASGRP4 IFFO1 MRO STK3 IL16 FAM110A MRPL37 GLUL ATG14 CDNF PLXNA2 MBOAT7 SIAH2
TXNDC8 VWA5A PLAC1 IMMT LACTB ATP8B2 GPR37L1 ZNF696 FLJ16124 LINC01600 VWA8 LPIN1 NEBL ADAM11 TUBB1 PPP1R15B SLC9A1 SPRR2A CDYL PDCL3 CDT1 ACSF3 SLC36A1 PCDH7 ID2
THOC2 KCTD20 ELAPOR1 STK17B VIL1 CDKAL1 BLVRB CLCA1 PTH2R MSL2 OTUD3 NSUN6 INTU SND1 TEX14 PIP5K1B RESF1 ANPEP VPS37A FOXN2 DRC8 DNAJB2 MME C21orf58 RRAGC
ZNF321P FNBP1L ACOT9 ADCY10 TCP11L2 DIAPH3 PHKB MDH1 EMILIN2 DSTYK CLK3 LRIF1 CD46 VPS9D1 POLR1A RPP25 GDF2 PICALM CMYA5 S100A7P3 H2AC15 PSKH2 NKAIN1 CDC14A HBE1
MYO3B HERC1 CNNM3 B3GALNT2 POLM TXN2 ACKR5 DEDD2 CNR1 DPY19L3 LYZL1 CDC42EP1 TFRC GRPEL1 BSG TRIM58 PHF2 BMERB1 FOXN1 ATG4C LIPA CILP SYPL1 FRMD4A IQSEC2
TOR1B VPS11 SNX5 MCPH1 SERTAD2 MGAT3 AP1M1 AGPAT3 SH3PXD2A SLC20A1 TMEM158 LOC286238 ZFYVE28 SPOCD1 HES1 S100Z HPGD MPZL3 RNF217 DOT1L HSPG2 MYL4 F11R MRM1 PCSK6
MAS1L RREB1 GUCA1B PRRG3 SLC22A23 NDUFV2 IMMP2L SLC25A24 BEX4 DOK2 MAD2L1BP HBD TBC1D7 GASK1A HILPDA EZR MRAP2 TRMT11 GPR39 SH3GL1 PARD6B TFDP2 PISD EGLN3 ANKFY1
FUOM SLC30A10 SLC2A1 LRRC8D PIK3C2A PTGR2 CCPG1 PODXL ZNF385B NTRK1 STK10 OTUB1 PPM1H ID1 KIF13A FECH SYT10 CRISPLD2 RLBP1 MLLT10 IL13 HTT G6PC2 MYO1A CLPB
ST3GAL2 CRYBA4 TMCC2 VAV3 THRB MTSS1 SLMAP SCARA5 CRTAM TMEM270 SLC1A5 CA14 SH3BP5 BCL7B GSR TPM4 LBH VWCE CYB5A ID4 EIF2S2 TMPRSS13 STOML1 USP12 GAPVD1
KDM1A DLD NEK2 NSMAF SCN10A CYP27B1 UBE2O DCTN2 CAP1 SP4 SERINC5 TSPAN32 ANKRD55 FOSL2 CD93 KATNIP ATP2A2 KIF26B RFLNA RABGEF1 TNRC6C TNR SBF2 VSTM2L ART3
RHOC CCDC174 SNX8 MINDY3 OR2C1 CPSF4L GLB1 SIAE CAT SCAF4 SNX30 RAI14 SCLY HTR1F NARF NRIP3 BDH1 RAB32 RDH10 LTBP1 GCNT2 ADORA2B SCGB1A1 TLK1 WDFY2
ARID3A DYNLT5 MAGEF1 XCL2 ELAPOR2 PDCD4 MTFP1 ALG14 JARID2 EXOSC7 CALML5 CCDC88B NUP43 FKBPL CEP162 HPCAL1 PIK3AP1 SLC25A52 USP48 ZFPM1 MAN1A1 CORO2A PRDM1 TRIB2 NOCT
CNKSR1 BATF SLC35B4 RANBP9 MNMIP1 PTTG1IP FRYL HMGB2 ICAM2 BLVRA ABCC1 CTIF SLC7A8 HDAC11 CMPK2 FGFR3 NAF1 GATA5 ECE1 SPRY1 HMCN1 TBL2 ZHX3 CREB3L1 ERCC6
SLC1A4 VILL QSOX2 NDST1 WNK4
